# Stromal cell, Undefined

Organism: Mus musculus
Source: CellMarker 2.0
Tissue: Undefined
Condition: normal

Marker genes (5):
- Bst1 (bone marrow stromal cell antigen 1): reported as CD157; company (PMID )
- Cd34 (CD34 antigen): company (PMID )
- Mme (membrane metallo endopeptidase): reported as CD10; company (PMID )
- Podoplanin: company (PMID )
- Stro-1: company (PMID )

Cell Ontology: CL:0000499
